Organism: Rattus norvegicus
Source: miEAA, GO Annotations indirect mature

microRNAs (2):
rno-miR-132-3p, rno-miR-139-5p

microRNA set: response to amine (GO:0014075)
